protein binding (part 46 of 61)
Homo sapiens, Gene Ontology annotations

Binding to a protein.

Identifier: GO:0005515
Synonyms: protein amino acid binding
Parent terms: is a binding
Child terms with annotated genes: SNARE binding (98); opsonin binding (21); complement binding (25); farnesylated protein binding (1); G-protein alpha-subunit binding (31); fibronectin binding (29); p53 binding (71); opsin binding (5); dystroglycan binding (12); signaling receptor binding (1356); calmodulin binding (123); lamin binding (17); profilin binding (12); beta-catenin binding (105); cytoskeletal protein binding (962); transcription factor binding (592); Wnt-protein binding (31); growth factor binding (128); enzyme binding (2112); protein domain specific binding (603); cytokine binding (142); clathrin binding (47); cyclin binding (32); hemoglobin binding (9); GTP-dependent protein binding (24); beta-2-microglobulin binding (11); kininogen binding (2); heat shock protein binding (133); translation initiation factor binding (33); G-protein beta-subunit binding (24); G-protein gamma-subunit binding (2); haptoglobin binding (2); ubiquitin-like protein binding (112); copper-dependent protein binding (2); GTPase activating protein binding (12); apolipoprotein binding (18); very-low-density lipoprotein particle binding (5); inhibin binding (4); nodal binding (6); co-receptor binding (13); histone binding (172); identical protein binding (2226); X11-like protein binding (1); ATP-dependent protein binding (7); SMC family protein binding (1); laminin binding (25); proteoglycan binding (40); angiostatin binding (4); phosphatidylinositol 3-kinase binding (27); insulin binding (5); insulin receptor substrate binding (13); transmembrane transporter binding (148); S100 protein binding (14); alpha-catenin binding (11); gamma-catenin binding (12); dynein light chain binding (9); dynein heavy chain binding (14); dynein intermediate chain binding (37); TRAIL binding (5); SMAD binding (79)
Aspect: molecular function
Further genes annotated only to more specific terms: 1014
Evidence codes: IDA direct assay; IMP mutant phenotype; IPI physical interaction; ISS sequence or structural similarity; TAS traceable author statement

Genes annotated directly, continued:
- PURA: enables, IPI with UniProtKB:P03070 PMID:7592647; IPI with RB1 PMID:7592647; IPI with UniProtKB:P03070 PMID:9830007; IPI with UniProtKB:P03072 PMID:9830007
- CCDC27: enables, IPI with MAGEA11 PMID:32296183
- CEP44: enables, IPI with RNF8 PMID:16189514; IPI with MAPK9 PMID:16189514; IPI with CBY2 PMID:16189514; IPI with MCRS1 PMID:16189514; 68 more
- UACA: enables, IPI with HIF1AN PMID:17003112; IPI with KRT40 PMID:25416956; IPI with PICK1 PMID:28514442; IPI with PICK1 PMID:31413325; 7 more
- KALRN: enables, IPI with SNCAIP PMID:23284848; IPI with UniProtKB:P0DTD1-PRO_0000449631 PMID:36217029; IPI with UniProtKB:P0DTD1-PRO_0000449633 PMID:36217029
- ITGAV: enables, IPI with ITGB3 PMID:11546839; IPI with ANGPTL3 PMID:11877390; IPI with ITGB3 PMID:11884718; IPI with CCN3 PMID:12695522; 24 more
- STAC: enables, IPI with YWHAE PMID:16260042; IPI with PARP2 PMID:21812934; IPI with YWHAE PMID:28514442; IPI with NOTCH2NLC PMID:32296183; 16 more
- STAG1: enables, IPI with PDS5A (occurs in nucleus; occurs in cohesin complex) PMID:15855230; IPI with PDS5B (occurs in nucleus; occurs in cohesin complex) PMID:15855230; IPI with SMC3 (occurs in nucleus; occurs in cohesin complex) PMID:15855230; IPI with SMC3 PMID:16682347; 17 more
- PDE5A: enables, IPI with PRKG1 PMID:18757735; IPI with SPG21 PMID:32296183
- GPR135: enables, IPI with MTNR1B PMID:28827538
- CCNB1IP1: enables, IPI with CCNB1 PMID:12612082; IPI with UniProtKB:P62972 PMID:12612082; IPI with KRT15 PMID:25416956; IPI with PRKAA2 PMID:25416956; 13 more
- RGS8: enables, IPI with GOLGA2 PMID:25416956; IPI with GOLGA2 PMID:32296183; IPI with CCDC85B PMID:32296183; IPI with KRT40 PMID:32296183; 3 more
- SIGLEC8: enables, IPI with TFF1 PMID:21982860; IPI with CD33 PMID:32822567; IPI with MAG PMID:32822567
- NCKAP1L: enables, IPI with PPP1R12A PMID:16417406; IPI with SFPQ PMID:16417406; IPI with AKT2 PMID:16417406; IPI with NSF PMID:16417406; 11 more
- FER: enables, IPI with UniProtKB:O42486 PMID:15226396; IPI with HSP90AB1 PMID:22939624; IPI with CDC37 PMID:25036637; IPI with HSP90AB1 PMID:32707033; 2 more
- UNC13D: enables, IPI with RAB27A PMID:15548590; IPI with RAB27A PMID:16278825; IPI with RAB27A PMID:25312756; IPI with UniProtKB:Q2FZB8 PMID:26627825; 1 more
- RALB: enables, IPI with EXOC2 PMID:19166349; IPI with EXOC8 PMID:24056301; IPI with EXOC2 PMID:24056301; IPI with INCA1 PMID:32296183; 1 more
- TRPM8: enables, IPI with TCAF2 PMID:25559186
- EIF3B: enables, IPI with EIF3A PMID:11169732; IPI with EIF3A (occurs in cytoplasm) PMID:11169732; IPI with EIF3G (occurs in nucleus; occurs in cytoplasm) PMID:14688252; IPI with EIF3J (occurs in cytoplasm) PMID:14688252; 59 more
- RAP2C: enables, IPI with AFDN (occurs in intestinal epithelial cell) PMID:23885123; IPI with RAP1GDS1 PMID:32296183
- LRRC18: enables, IPI with ZBTB24 PMID:32296183; IPI with FRS3 PMID:32296183; IPI with UniProtKB:Q6FHY5 PMID:32296183
- HRH1: enables, IPI with RAMP2 (occurs in plasma membrane) PMID:39083597; IPI with RAMP3 (occurs in plasma membrane) PMID:39083597
- RTP4: enables, IPI with TAS2R16 PMID:16720576; IPI with UniProtKB:A5PKU2 PMID:32296183; IPI with NRM PMID:32296183; IPI with DERL3 PMID:32296183; 3 more
- EVI2A: enables, IPI with MAL PMID:32296183; IPI with ATP6V0C PMID:32296183; IPI with PLP2 PMID:32296183; IPI with MALL PMID:32296183; 4 more
- EDA2R: enables, IPI with EDA PMID:11039935; IPI with TRAF3 PMID:12270937; IPI with TRAF6 PMID:12270937; IPI with TRAF3 PMID:15280356; 15 more
- CLEC1A: enables, IPI with FFAR2 PMID:32296183; IPI with GJA8 PMID:32296183; IPI with STX1A PMID:32296183; IPI with CLEC12A PMID:32296183; 9 more
- FHL5: enables, IPI with DNAL4 PMID:16189514; IPI with DNAL4 PMID:21516116; IPI with ATOSB PMID:21516116; IPI with UniProtKB:P09022 (occurs in nucleus) PMID:23088713; 92 more
- ZNF691: enables, IPI with TRIM41 PMID:32296183; IPI with PICK1 PMID:32296183
- GCM1: enables, IPI with FBXW2 PMID:23651062; IPI with HDAC4 PMID:23867755; IPI with GATA3 PMID:26899996; IPI with DLX3 PMID:28515447
- MYO7B: enables, IPI with CDHR2 (occurs in microvillus) PMID:24725409; IPI with CDHR5 PMID:24725409; IPI with USH1C PMID:24725409; IPI with ANKS4B PMID:26812018; 4 more
- MCM8: enables, IPI with MCMBP PMID:22540012; IPI with RAD51 PMID:23401855; IPI with MCMBP PMID:24299456; IPI with MCMBP PMID:25036637; 7 more
- CDH5 (cadherin 5): enables, IPI with PTPN11 (occurs in endothelial cell of umbilical vein) PMID:15985432; IPI with CTNNB1 (occurs in plasma membrane) PMID:17057644; IPI with PARD3 PMID:17057644; IPI with PARD6A PMID:17057644; 12 more
- LRRK2: enables, IPI with CDC37 PMID:16321986; IPI with PRKN PMID:16352719; IPI with HSPA8 PMID:17400507; IPI with AGO2 PMID:17400507; 289 more
- ASB16: enables, IPI with NCK1 PMID:17474147
- CPNE6: enables, IPI with MEOX2 PMID:25416956; IPI with AGR2 PMID:32296183
- MCIDAS: enables, IPI with GMNN PMID:21543332; IPI with GMNN PMID:28514442; IPI with ZBTB24 PMID:32296183; IPI with BYSL PMID:32296183; 2 more
- CDC20B: enables, IPI with TRIM37 PMID:25416956; IPI with TRIM27 PMID:25416956; IPI with TRIM23 PMID:25416956; IPI with MAGEA11 PMID:25416956; 23 more
- ILF3: enables, IPI with ILF2 PMID:10574923; IPI with PRMT1 PMID:10749851; IPI with ILF2 PMID:11739746; IPI with XPO5 PMID:11777942; 17 more
- WIPI1: enables, IPI with ATG16L1 PMID:28561066; IPI with WDR45 PMID:28561066; IPI with WIPI2 PMID:28561066
- PXT1 (peroxisomal testis enriched protein 1): enables, IPI with UniProtKB:Q6FHY5 PMID:32296183
- TMEM79: enables, IPI with SLN PMID:25416956; IPI with RNF8 PMID:25416956; IPI with SFTPC PMID:25416956; IPI with PLP2 PMID:25416956; 49 more
- LEUTX: enables, IPI with UniProtKB:A5D903 PMID:32296183; IPI with GOSR2 PMID:32296183; IPI with ZNF646 PMID:32296183; IPI with LAT PMID:32296183; 41 more
- OTX2: enables, IPI with SOX9 PMID:20530484; IPI with RBM47 PMID:32296183; IPI with RTCA PMID:32296183; IPI with TNPO2 PMID:32296183; 33 more
- KIAA0753: enables, IPI with UniProtKB:D3DUQ6 PMID:25416956; IPI with FAM161A PMID:25416956; IPI with USHBP1 PMID:25416956; IPI with ZNF114 PMID:25416956; 21 more
- ISOC1 (isochorismatase domain containing 1): enables, IPI with CALCOCO1 PMID:25416956
- ZFYVE19: enables, IPI with HTT PMID:17500595; IPI with HTT PMID:23275563; IPI with VPS4A PMID:24814515; IPI with VPS4B PMID:25416956; 11 more
- DYNC1LI1: enables, IPI with RAB11FIP3 PMID:25272277; IPI with UniProtKB:Q921C5 PMID:25272277; IPI with RILP PMID:25272277; IPI with REL PMID:25416956; 7 more
- HSD17B2: enables, IPI with ERGIC2 PMID:28514442; IPI with ERGIC2 PMID:33961781
- DPP8 (dipeptidyl peptidase 8): enables, IPI with CARD8 PMID:31525884; IPI with COA7 PMID:33961781; IPI with COA7 PMID:40205054
- UBASH3A: enables, IPI with SPRY2 PMID:21516116; IPI with DAZAP2 PMID:21516116; IPI with SPRY2 PMID:25416956; IPI with TRIM37 PMID:25416956; 77 more
- UNC13B: enables, IPI with RAB34 PMID:16138900; IPI with DIRAS1 PMID:33961781
- TTC39A: enables, IPI with TNIP1 PMID:32296183
- IER3IP1: enables, IPI with PEX12 PMID:32296183; IPI with GOSR2 PMID:32296183; IPI with CDIPT PMID:32296183; IPI with SLC30A4 PMID:32296183; 35 more
- SRL: enables, IPI with SGTA PMID:32296183; IPI with VSNL1 PMID:32296183; IPI with KCNIP3 PMID:32296183
- SLC39A9: enables, IPI with MGST3 PMID:32296183; IPI with FFAR2 PMID:32296183; IPI with CYB5B PMID:32296183; IPI with CD79A PMID:32296183; 33 more
- MAGEA3: enables, IPI with TRIM28 PMID:20864041; IPI with TRIM28 PMID:21277283; IPI with IQSEC1 PMID:32296183; IPI with ACOT7 PMID:32296183; 13 more
- IL21R: enables, IPI with AQP1 PMID:32296183
- COX15: enables, IPI with PRDX6 (occurs in mitochondrion) PMID:29128334
- AKAP4: enables, IPI with PPP1CC (occurs in sperm flagellum) PMID:27913189
- ATP2B2: enables, IPI with UniProtKB:P31016 PMID:11274188; IPI with DLG1 PMID:11274188; IPI with UniProtKB:Q62696 PMID:11274188; IPI with UniProtKB:Q63622 PMID:11274188; 9 more
- MAGEE2: enables, IPI with ARIH1 PMID:28514442; IPI with ARIH1 PMID:33961781
- APOA4: enables, IPI with NR1D1 (occurs in nucleus; occurs in cytoplasm) PMID:24311788; IPI with MAGEA6 PMID:32296183; IPI with AGTRAP PMID:32296183; IPI with CMTM4 PMID:32296183; 3 more
- CEP170: enables, IPI with YWHAZ PMID:15161933; IPI with UniProtKB:P12520 PMID:22190034; IPI with KIF2A PMID:26496610; IPI with KIF2A PMID:26638075; 20 more
- ZKSCAN4: enables, IPI with SCAND1 PMID:25416956; IPI with ZNF496 PMID:25416956; IPI with LXN PMID:25416956; IPI with TRIM39 PMID:25416956; 41 more
- PLCE1: enables, IPI with RAP1A PMID:11022048; IPI with AVIL PMID:29058690
- CLCN7: enables, IPI with GET1 PMID:32296183; IPI with CD53 PMID:32296183; IPI with OPRM1 PMID:32296183; IPI with AQP7 PMID:32296183; 16 more
- ARHGDIB: enables, IPI with FOS PMID:32814053; IPI with UQCRC1 PMID:32814053; IPI with GRB2 PMID:32814053; IPI with CDC42 PMID:7512369
- RASIP1: enables, IPI with UniProtKB:E9Q7X6 PMID:26780829; IPI with HEG1 (occurs in umbilical vein endothelium) PMID:26780829
- OSGIN1: enables, IPI with MEIS2 PMID:25416956; IPI with CRX PMID:25416956; IPI with TCF4 PMID:25416956; IPI with CAPN3 PMID:25416956; 43 more
- HSPA14: enables, IPI with DNAJC2 PMID:16002468; IPI with NFAM1 PMID:28514442; IPI with NFAM1 PMID:33961781; IPI with DNAJC2 PMID:33961781; 2 more
- SPTA1: enables, IPI with SPTB PMID:12820899; IPI with SPTBN1 PMID:12820899; IPI with SPTB PMID:20197550; IPI with CIMAP1B PMID:32296183; 13 more
- CSTF2: enables, IPI with BARD1 (occurs in nucleus) PMID:10477523; IPI with SUB1 PMID:11389848; IPI with DDX1 PMID:11598190; IPI with HSF1 PMID:14707147; 40 more
- IL12A: enables, IPI with IL12B PMID:10899108; IPI with IL12B PMID:7527811
- CIMAP3: enables, IPI with CETN1 PMID:20643351; IPI with ARL13B PMID:20643351
- NSDHL: enables, IPI with RHBDD1 PMID:32296183; IPI with TMX2 PMID:32296183; IPI with ATXN1 PMID:32814053
- NOS3: enables, IPI with NOSIP PMID:11149895; IPI with NOSTRIN (occurs in plasma membrane) PMID:12446846; IPI with CAV1 PMID:12852865; IPI with UniProtKB:P07901 PMID:12855682; 55 more
- ZP4 (zona pellucida glycoprotein 4): enables, IPI with ACR PMID:15950651; IPI with ALDOA PMID:23355646; IPI with GAPDH PMID:23355646; IPI with ENO1 PMID:23355646; 7 more
- MYH10: enables, IPI with LARP6 PMID:20603131; IPI with LLGL1 PMID:7542763
- ARFGEF2: enables, IPI with ARFGEF1 PMID:10716990; IPI with EXOC7 PMID:15705715; IPI with MYCBP (occurs in Golgi apparatus) PMID:16866877; IPI with PDE3A PMID:19332778; 6 more
- MS4A6E: enables, IPI with GJB2 PMID:32296183; IPI with UBE2J1 PMID:32296183
- ALDOB: enables, IPI with BBS7 PMID:18000879; IPI with BBS7 (occurs in microtubule organizing center) PMID:18000879; IPI with BBS1 PMID:18000879; IPI with BBS1 (occurs in microtubule organizing center) PMID:18000879; 8 more
- PANK2: enables, IPI with YWHAZ PMID:15161933; IPI with ACRV1 PMID:32814053; IPI with ABLIM2 PMID:32814053; IPI with PMF1 PMID:32814053; 9 more
- LMTK1: enables, IPI with CDK5R1 PMID:14521924; IPI with PPP1CA PMID:22321011; IPI with PPP1CC PMID:25852190; IPI with PPP1CA PMID:25852190; 4 more
- UBLCP1: enables, IPI with PSMD2 PMID:16189514; IPI with PSMD2 PMID:25416956; IPI with PSMD2 PMID:27880917; IPI with PSMD2 PMID:32296183; 2 more
- MIER1 (MIER1 transcriptional regulator): enables, IPI with HDAC1 PMID:12482978; IPI with HDAC1 PMID:18451879; IPI with HDAC1 PMID:21258344; IPI with HDAC1 PMID:23752268; 11 more
- UBE2J2: enables, IPI with ELOVL7 PMID:32296183; IPI with RBP1 PMID:32296183; IPI with AQP6 PMID:32296183; IPI with TRIM59 PMID:32296183; 3 more
- PIGY: enables, IPI with PIGA PMID:16162815; IPI with TMEM72 PMID:32296183; IPI with ERG28 PMID:32296183
- RNF168: enables, IPI with RNF11 PMID:15231748; IPI with UBE2N PMID:19203578; IPI with KDM4A PMID:22373579; IPI with H1-0 PMID:26503038; 6 more
- IER2: enables, IPI with HSF2BP PMID:32296183; IPI with ATG12 PMID:32296183
- FAM47A: enables, IPI with NCK2 PMID:32296183
- PELI1: enables, IPI with IRAK1 PMID:12496252; IPI with IRAK4 PMID:12496252; IPI with IRAK1 PMID:16884718; IPI with IRAK1 PMID:19264966; 19 more
- PGAM1: enables, IPI with APP PMID:16049941; IPI with PCNA PMID:20849852; IPI with UNC5CL PMID:32296183; IPI with APP PMID:32814053
- SEC23B (SEC23 homolog B, COPII component): enables, IPI with SEC24D PMID:16189514; IPI with SEC24C PMID:16189514; IPI with HOXA3 PMID:21516116; IPI with SEC24D PMID:21516116; 24 more
- CNKSR3: enables, IPI with CYTH2 PMID:22085542; IPI with IPCEF1 PMID:22085542; IPI with NMI PMID:25416956; IPI with N4BP3 PMID:32296183; 7 more
- AIF1: enables, IPI with GSN PMID:32814053; IPI with FGFR3 PMID:32814053
- CENPW: enables, IPI with CENPT PMID:19070575; IPI with CENPA PMID:19533040; IPI with CENPT PMID:19533040; IPI with CENPT PMID:22304917; 1 more
- NTNG2: enables, IPI with LRRC4 PMID:21946559; IPI with LRRC4C PMID:21946559
- MTR: enables, IPI with MTRR PMID:17288554; IPI with MMACHC PMID:23825108; IPI with MMADHC PMID:27771510; IPI with MTRR PMID:27771510; 1 more
- SEC24D: enables, IPI with SEC23B PMID:16189514; IPI with SEC23A PMID:18843296; IPI with SEC23B PMID:21516116; IPI with CNIH4 PMID:24405750; 12 more
- SNX8: enables, IPI with NCK1 PMID:17474147; IPI with ARL6IP1 PMID:32296183; IPI with REEP6 PMID:32296183; IPI with C14orf119 PMID:32296183; 1 more
- DYNLL2: enables, IPI with DYNC1I1 PMID:16189514; IPI with DNAL4 PMID:16189514; IPI with XIAP PMID:16189514; IPI with HOMER3 PMID:16189514; 55 more
- BLOC1S1: enables, IPI with SNAPIN PMID:15102850; IPI with BLOC1S2 (occurs in BLOC-1 complex) PMID:15102850; IPI with BLOC1S6 (occurs in BLOC-1 complex) PMID:15102850; IPI with SNAPIN PMID:22203680; 17 more
- EIF3C: enables, IPI with EIF3E PMID:10504338; IPI with EIF3E PMID:18599441; IPI with EIF3A PMID:18599441; IPI with DDX3X (occurs in cytoplasm) PMID:18628297; 12 more
- RHOV: enables, IPI with NCK2 PMID:16752908; IPI with PAK6 PMID:32296183
- CDKL2: enables, IPI with UniProtKB:Q58FG0 PMID:28514442; IPI with UniProtKB:Q58FG0 PMID:33961781
- PGAM2: enables, IPI with BPGM PMID:28514442; IPI with BPGM PMID:32296183; IPI with CLVS2 PMID:32296183; IPI with KATNAL1 PMID:32296183; 2 more
- SERPINA3: enables, IPI with KLK6 PMID:12709365; IPI with DNAJC1 PMID:14668352; IPI with KLK13 PMID:14687906; IPI with APP PMID:32814053; 6 more
- UTP4: enables, IPI with HIVEP1 PMID:19732766; IPI with HIVEP1 (occurs in nucleus) PMID:19732766; IPI with WDR43 PMID:22916032; IPI with UTP15 PMID:22916032; 14 more
- RFC5: enables, IPI with RFC4 (occurs in nucleus; occurs in DNA replication factor C complex) PMID:16189514; IPI with TRIM38 PMID:25416956; IPI with RFC4 (occurs in nucleus; occurs in DNA replication factor C complex) PMID:25416956; IPI with XIAP PMID:25416956; 38 more
- CD7: enables, IPI with PTRH2 PMID:28514442; IPI with SEC22A PMID:32296183; IPI with PTRH2 PMID:33961781
- OTP: enables, IPI with CCL21 PMID:32296183; IPI with PDE6D PMID:32296183; IPI with EOMES PMID:32296183; IPI with CDK6 PMID:32296183; 4 more
- KATNIP: enables, IPI with KATNBL1 PMID:26714646
- NPM3: enables, IPI with UniProtKB:P04608 PMID:22190034; IPI with NPM2 PMID:25416956; IPI with NPM2 PMID:28514442; IPI with NPM2 PMID:31515488; 2 more
- PRKRIP1: enables, IPI with TRAF2 PMID:25416956; IPI with CEP70 PMID:25416956
- TMEM39A: enables, IPI with SEC24A PMID:31806350; IPI with SEC23A PMID:31806350; IPI with SACM1L PMID:31806350; IPI with UniProtKB:P03304 PMID:31849860
- KRTAP5-7: enables, IPI with UniProtKB:A0A0S2Z4U3 PMID:32296183; IPI with UniProtKB:A2BDE7 PMID:32296183; IPI with CYSRT1 PMID:32296183; IPI with LCE2B PMID:32296183; 55 more
- WDHD1: enables, IPI with KAT2A PMID:21725360
- SDHD: enables, IPI with RHBDD2 PMID:32296183
- KRT18 (keratin 18): enables, IPI with KRT8 (occurs in nucleus; occurs in cytoplasm) PMID:10852826; IPI with PKP1 PMID:10852826; IPI with DNAJB6 PMID:10954706; IPI with DNAJB6 (occurs in keratin filament) PMID:10954706; 55 more
- MMP9 (matrix metallopeptidase 9): enables, IPI with ECM1 PMID:16512877; IPI with SCUBE3 PMID:21441952; IPI with TIMP1 PMID:2251898; IPI with MEP1A PMID:23123160; 3 more
- RAB27A: enables, IPI with MLPH PMID:12446441; IPI with MLPH PMID:12897212; IPI with CHML PMID:15186776; IPI with UNC13D PMID:15548590; 21 more
- LDHB: enables, IPI with TERF1 PMID:21044950; IPI with LDHA PMID:21988832; IPI with LRRK2 PMID:24725412; IPI with LDHA PMID:25416956; 14 more
- PHACTR1: enables, IPI with CBX8 PMID:32296183; IPI with C14orf119 PMID:32296183
- ROBO3: enables, IPI with NELL2 PMID:26586761; IPI with NELL1 PMID:32198364; IPI with NELL2 PMID:32198364
- TAOK1: enables, IPI with UniProtKB:Q20347 PMID:11733138
- FAM153B: enables, IPI with TCAP PMID:32296183; IPI with PRKAR1A PMID:32296183; IPI with ATXN1 PMID:32296183; IPI with VEZF1 PMID:32296183; 1 more
- ACVR1: enables, IPI with IGSF1 PMID:11266516; IPI with BMPR1A PMID:18436533; IPI with TSC22D1 PMID:21791611; IPI with EPHA6 PMID:31483918; 2 more
- C19orf84: enables, IPI with SPOCD1 PMID:38359823
- HLA-A: enables, IPI with UniProtKB:P03406 PMID:12414957; IPI with SEC23A (occurs in endoplasmic reticulum exit site) PMID:20946353; IPI with TAPBPL (occurs in endoplasmic reticulum) PMID:23401559; IPI with TAPBPL PMID:26869717; 1 more
- NANOS1 (nanos C2HC-type zinc finger 1): enables, IPI with CTNND1 PMID:17047063; IPI with CTNNB1 PMID:17047063; IPI with SNAPIN PMID:19168546; IPI with PUM2 PMID:19168546; 4 more
- EMCN: enables, IPI with SGTB PMID:32296183
- MAP3K4: enables, IPI with GADD45B PMID:12052864; IPI with GADD45G PMID:12052864; IPI with GADD45A PMID:12052864; IPI with TRAF4 PMID:16157600; 10 more
- SMURF1: enables, IPI with SMAD1 PMID:15231748; IPI with SMAD1 PMID:19914168; IPI with TRAF4 PMID:19937093; IPI with PSME3 PMID:20580715; 23 more
- NEIL2: enables, IPI with TRIM27 PMID:25416956; IPI with MEOX1 PMID:25416956; IPI with REL PMID:25416956; IPI with CRX PMID:32296183; 7 more
- UBQLNL: enables, IPI with HGS PMID:32296183; IPI with DESI1 PMID:32296183; IPI with KLF11 PMID:32814053; IPI with HEXB PMID:32814053; 4 more
- LEMD3: enables, IPI with SMAD9 PMID:15231748; IPI with SMAD1 PMID:15231748; IPI with SMAD3 PMID:15647271; IPI with SMAD2 PMID:15647271; 10 more
- ZNF32: enables, IPI with KRTAP10-5 PMID:25416956; IPI with KRTAP10-4 PMID:25416956; IPI with KRTAP10-7 PMID:25416956; IPI with KRTAP10-8 PMID:25416956; 7 more
- RRM2B: enables, IPI with TP53 PMID:12615712; IPI with MDM2 PMID:19015526; IPI with ATM PMID:19015526; IPI with ORC4 PMID:25416956; 1 more
- SH2D4A: enables, IPI with HCLS1 PMID:16189514; IPI with MAGEA11 PMID:16189514; IPI with SH3GL1 PMID:16189514; IPI with DBNL PMID:16189514; 110 more
- MTF2: enables, IPI with CDKN2D PMID:32296183; IPI with UniProtKB:G5E9A7 PMID:32814053; IPI with PRKN PMID:32814053; IPI with GFAP PMID:32814053; 8 more
- RRP1: enables, IPI with RRP1B PMID:20926688; IPI with SPANXN2 PMID:32296183
- GFI1: enables, IPI with UniProtKB:O54714 PMID:11060035; IPI with PIAS3 PMID:11060035; IPI with RUNX1T1 PMID:12874834; IPI with HDAC1 PMID:16287849; 11 more
- TMED1: enables, IPI with IL33R PMID:8621446
- STAT2: enables, IPI with IFNAR1 PMID:12220192; IPI with STAT1 PMID:15825084; IPI with STAT1 (occurs in nucleus) PMID:15825084; IPI with UniProtKB:P11207 PMID:16227264; 29 more
- PNPO: enables, IPI with AGTRAP PMID:25910212; IPI with CMTM5 PMID:25910212; IPI with MTERF1 PMID:28514442; IPI with AGTRAP PMID:32296183; 2 more
- SULT1A2: enables, IPI with NIF3L1 PMID:25416956
- TOP3B: enables, IPI with ADAMTSL4 PMID:25416956; IPI with SPRED2 PMID:25416956; IPI with TRIM41 PMID:25416956; IPI with MID2 PMID:25416956; 14 more
- OR6B1: enables, IPI with CRX PMID:32296183; IPI with INCA1 PMID:32296183; IPI with UniProtKB:Q6FHY5 PMID:32296183; IPI with TEPSIN PMID:32296183
- AQP3: enables, IPI with LEUTX PMID:32296183; IPI with MGST3 PMID:32296183; IPI with SGPL1 PMID:32296183; IPI with TNF PMID:32296183; 44 more
- TET3: enables, IPI with OGT PMID:23222540; IPI with OGT PMID:23353889; IPI with HCFC1 PMID:23353889
- MED17: enables, IPI with MED22 PMID:12584197; IPI with UniProtKB:Q9CQI9 PMID:12584197; IPI with MED6 PMID:24882805; IPI with MED22 PMID:24882805; 26 more
- TMTC1 (transmembrane O-mannosyltransferase targeting cadherins 1): enables, IPI with UniProtKB:A0A6Q8PF08 PMID:32814053; IPI with DNALI1 PMID:32814053; IPI with KLF11 PMID:32814053; IPI with KIF1B PMID:32814053; 20 more
- APIP: enables, IPI with NUDT18 PMID:16189514; IPI with LNX1 PMID:16189514; IPI with NUDT18 PMID:19060904; IPI with SDCBP PMID:25416956; 20 more
- SNRPG: enables, IPI with TACC1 PMID:12165861; IPI with TACC1 PMID:14603251; IPI with GEMIN6 PMID:15939020; IPI with DDIT4L PMID:16189514; 24 more
- DSC2: enables, IPI with UniProtKB:F1M7L9 PMID:21062920; IPI with DSP PMID:21062920; IPI with UniProtKB:Q6P0K8 PMID:21062920; IPI with UniProtKB:F1M7L9 PMID:21220045; 5 more
- CNDP2: enables, IPI with CNDP1 PMID:33961781
- CES1: enables, IPI with CYSRT1 PMID:32296183; IPI with VENTX PMID:32296183; IPI with PDZK1IP1 PMID:32296183; IPI with EBP PMID:32296183; 5 more
- TRIP4: enables, IPI with NCOA1 PMID:25219498; IPI with DDRGK1 PMID:25219498
- MOSPD3: enables, IPI with TMPRSS2 PMID:32296183; IPI with CD79A PMID:32296183; IPI with ATP5PF PMID:32296183; IPI with ARL13B PMID:32296183; 12 more
- ZNF385C: enables, IPI with PSMA3 PMID:21516116; IPI with THAP1 PMID:21516116; IPI with PSMA3 PMID:25416956; IPI with HNRNPK PMID:25416956; 12 more
- SF3B3 (splicing factor 3b subunit 3): enables, IPI with SF3A2 PMID:17332742; IPI with NUDCD3 PMID:25036637; IPI with SF3B1 PMID:27720643; IPI with PHF5A PMID:27720643; 12 more
- PLEKHF1: enables, IPI with L3MBTL3 PMID:25416956; IPI with TNFAIP8 PMID:32296183; IPI with CAVIN2 PMID:32296183; IPI with NPM2 PMID:32296183; 2 more
- YKT6: enables, IPI with STX7 PMID:33422265; IPI with STX7 PMID:33961781
- GNS (glucosamine (N-acetyl)-6-sulfatase): enables, IPI with NCK1 PMID:17474147
- RBM46 (RNA binding motif protein 46): enables, IPI with FOXH1 PMID:32296183; IPI with RBPMS2 PMID:32296183; IPI with GORASP2 PMID:32296183; IPI with HRAS PMID:32814053; 5 more
- AEN: enables, IPI with ZFP64 PMID:21516116; IPI with UniProtKB:C9JG97 PMID:25416956; IPI with ZBTB43 PMID:25416956; IPI with RBMY1A1 PMID:25416956; 38 more
- SAMD12: enables, IPI with USP20 PMID:32296183
- INTS9: enables, IPI with POLR2A PMID:16239144; IPI with INTS11 (occurs in nucleus) PMID:24981860; IPI with INTS11 (occurs in nucleus) PMID:28396433; IPI with INTS11 (occurs in nucleus) PMID:32647223; 6 more
- GINS4: enables, IPI with GINS2 PMID:16189514; IPI with GINS1 PMID:17417653; IPI with GINS1 PMID:17652513; IPI with CDC45 PMID:19805216; 20 more
- IFT46: enables, IPI with IFT56 PMID:26980730; IPI with IFT52 PMID:26980730; ISS
- HMGN4 (high mobility group nucleosomal binding domain 4): enables, IPI with TERF2IP PMID:21044950
- TRIM29: enables, IPI with GOLGA2 PMID:16189514; IPI with CEP70 PMID:16189514; IPI with GCC1 PMID:16189514; IPI with LZTS2 PMID:16189514; 39 more
- TSPYL2: enables, IPI with ZNF687 PMID:26496610; IPI with NOP53 PMID:28514442; IPI with ZBTB24 PMID:32296183; IPI with ZBTB48 PMID:32296183; 35 more
- SART3: enables, IPI with RNPS1 PMID:11477570; IPI with PRPF3 PMID:15314151; IPI with COIL PMID:16713569; IPI with AGO2 PMID:17932509; 7 more
- SP1: enables, IPI with UniProtKB:P18576 PMID:10393239; IPI with UniProtKB:P23708 PMID:10393239; IPI with PSMC5 PMID:10816420; IPI with POU2F1 PMID:10976766; 42 more
- TRAK2 (trafficking kinesin protein 2): enables, IPI with KIF5C PMID:15644324
- MAX: enables, IPI with MYCN PMID:10597290; IPI with MXI1 PMID:16189514; IPI with PLEKHF2 PMID:16189514; IPI with MYC (occurs in nucleus) PMID:16352593; 77 more
- UPK3B: enables, IPI with AP1G2 PMID:33961781; IPI with AP1G2 PMID:40205054
- PHIP: enables, IPI with IRS1 PMID:11018022; IPI with VHL PMID:32814053
- TTC5: enables, IPI with CAMK2B PMID:25416956; IPI with CAMK2D PMID:25416956; IPI with CAMK2D PMID:31515488; IPI with CAMK2B PMID:32296183; 7 more
- LINC00518: enables, IPI with VAC14 PMID:25416956; IPI with GSN PMID:32814053; IPI with LAMP2 PMID:32814053; IPI with FGFR3 PMID:32814053; 7 more
- GALNT15: enables, IPI with FFAR2 PMID:32296183; IPI with CD79A PMID:32296183; IPI with SLC7A1 PMID:32296183; IPI with EVI2B PMID:32296183; 12 more
- HNRNPM: enables, IPI with TNPO1 PMID:17435768; IPI with UniProtKB:Q8AZK7 PMID:18457437; IPI with SFPQ PMID:19874820; IPI with NONO PMID:19874820; 22 more
- CENPP: enables, IPI with RPIA PMID:25416956; IPI with GOLGA2 PMID:25416956; IPI with NHLH1 PMID:25416956; IPI with KLC3 PMID:25416956; 26 more
- AKAP1: enables, IPI with CFAP91 PMID:12223483; IPI with MYCBP PMID:12223483; IPI with PRKAR2A PMID:16642035; IPI with PRKAR2A PMID:24083380; 4 more
- HNRNPR: enables, IPI with PRMT1 PMID:16169070; IPI with NCK1 PMID:17474147; IPI with KHDRBS2 PMID:25416956; IPI with PRMT1 PMID:25416956; 4 more
- MTG1: enables, IPI with KRT37 PMID:32296183; IPI with STX2 PMID:32296183; IPI with ERICH1 PMID:32296183; IPI with PICK1 PMID:32296183
- TPD52: enables, IPI with MAL2 PMID:12963375; IPI with ANXA6 PMID:15576473; IPI with TPD52L3 PMID:16631610; IPI with TTPA PMID:32296183; 12 more
- VCF2: enables, IPI with APBB2 PMID:32814053
- DOHH: enables, IPI with EIF5A PMID:17213197; IPI with EIF5A PMID:33961781
- SYNPO2: enables, IPI with ILK PMID:21643011; IPI with BAG3 PMID:23434281; IPI with VPS18 PMID:23434281
- KCTD12: enables, IPI with ZNF792 PMID:32296183
- ESR2: enables, IPI with MMS19 PMID:11279242; IPI with UniProtKB:Q60974 PMID:12904255; IPI with PPP5C PMID:14764652; IPI with TXNRD1 (occurs in nucleus) PMID:15199063; 19 more
- ROBO1: enables, IPI with ROBO2 PMID:12504588; IPI with SLIT1 PMID:15207848; IPI with SLIT3 PMID:15207848; IPI with SLIT2 PMID:15207848; 4 more
- CNTF: enables, IPI with IL6ST PMID:16051226; IPI with LIFR PMID:16051226; IPI with CNTFR PMID:18775332; IPI with IL6ST PMID:18775332; 17 more
- COMMD8: enables, IPI with COMMD1 PMID:15799966; IPI with CUL1 PMID:21778237; IPI with CUL2 PMID:21778237; IPI with CUL3 PMID:21778237; 37 more
- NAA20: enables, IPI with NAA25 PMID:18570629; IPI with NAA25 PMID:34230638
- GPRIN1: enables, IPI with UniProtKB:Q05941 PMID:24350810
- ABCD1: enables, IPI with ABCD3 PMID:10551832; IPI with UniProtKB:P48410 PMID:10551832; IPI with PEX19 PMID:10777694; IPI with PEX19 PMID:11883941; 3 more
- POLR2A: contributes to, IPI with INTS11 PMID:16239144 | enables, IPI with SUPT5H PMID:10075709; IPI with XAB2 PMID:10944529; IPI with DDX5 PMID:12527917; IPI with MEN1 PMID:14992727; 66 more
- FBXO24: enables, IPI with HSP90AB1 PMID:22939624; IPI with HSP90AB1 PMID:25036637; IPI with NUDCD2 PMID:25036637; IPI with PRMT6 PMID:32828318; 1 more
- FEM1C: enables, IPI with PNMA1 PMID:25416956; IPI with RPGRIP1 PMID:25416956; IPI with LZTS2 PMID:25416956; IPI with CEP63 PMID:32296183; 2 more
- CRB1: enables, IPI with PALS1 PMID:11927608; IPI with PATJ PMID:11927608; IPI with UniProtKB:A0A3Q1LY00 PMID:15914641; IPI with PALS1 PMID:15914641; 7 more
- HSCB: enables, IPI with HSPA9 PMID:20668094; IPI with ISCU PMID:20668094; IPI with ISCU PMID:23940031; IPI with SDHAF1 (occurs in intracellular organelle; occurs in mitochondrion) PMID:24606901; 23 more
- CASP10: enables, IPI with UniProtKB:P39429 (part of positive regulation of canonical NF-kappaB signal transduction) PMID:12884866; IPI with RIPK1 PMID:12884866; IPI with UniProtKB:Q61160 (part of positive regulation of canonical NF-kappaB signal transduction) PMID:12884866; IPI with CFLAR PMID:12887920; 9 more
- ABHD14B: enables, IPI with TAF1 PMID:14672934
- TFB1M: enables, IPI with TFAM PMID:12897151
- ZFAT: enables, IPI with DAXX PMID:36162510
- PPP2R5D: enables, IPI with PPFIA1 PMID:16189514; IPI with SGO1 PMID:16541025; IPI with PPP2R1B PMID:17540176; IPI with PPP2R1A PMID:18782753; 22 more
- ELOB: enables, IPI with VHL PMID:10205047; IPI with ELOC PMID:10205047; IPI with VHL PMID:12004076; IPI with ELOC PMID:12004076; 27 more
- RPL7: enables, IPI with NEDD8 PMID:18274552; IPI with IPO5 PMID:20828572; IPI with UniProtKB:P19712-PRO_0000038050 PMID:24965446; IPI with UniProtKB:Q77YB1 PMID:25854864
- COG5: enables, IPI with COG7 PMID:15047703; IPI with COG4 PMID:15047703; IPI with UniProtKB:A0A0S2Z604 PMID:26871637; IPI with COG7 PMID:33961781; 1 more
- ADGRB2: enables, IPI with GNAZ PMID:28891236; IPI with SH3GL2 PMID:28891236
- MFF: enables, IPI with DNM1L PMID:21149567; IPI with DNM1L PMID:26358295; IPI with DNM1L PMID:29464060; IPI with TMEM218 PMID:32296183; 100 more
- TARS3: enables, IPI with EPRS1 PMID:24312579; IPI with AIMP1 PMID:24312579; IPI with AIMP2 PMID:24312579; IPI with KARS1 PMID:24312579; 9 more
- VASP: enables, IPI with TRIM9 PMID:16189514; IPI with XIRP1 (occurs in intercalated disc) PMID:16631741; IPI with PRKCD PMID:16940418; IPI with NSMAF PMID:17599063; 28 more
- ARPC1A: enables, IPI with SMAD4 PMID:35512704
- PSPC1: enables, IPI with SFPQ (occurs in paraspeckles) PMID:16148043; IPI with NONO (occurs in nucleus) PMID:16148043; IPI with NONO (occurs in nucleus) PMID:16169070; IPI with NONO PMID:22416126; 16 more
- G6PC1: enables, IPI with WFS1 PMID:32814053; IPI with RNF11 PMID:32814053
- RPL18: enables, IPI with RPL4 (occurs in nucleus) PMID:30021884; IPI with HTT PMID:32814053; IPI with ATXN1 PMID:32814053; IPI with RPL4 (occurs in nucleus) PMID:33961781; 1 more
- RHOXF1: enables, IPI with MAP1LC3C PMID:32296183
- GPR148: enables, IPI with EXOC3L2 PMID:32296183
- SIRAL1: enables, IPI with UniProtKB:G2XKQ0 PMID:25416956; IPI with SDCBP PMID:25416956; IPI with SUMO1 PMID:25416956; IPI with SIRAL2 PMID:25416956; 6 more
- MNS1: enables, IPI with ODAD1 PMID:30148830; IPI with UniProtKB:A0A0A0MR80 PMID:32296183; IPI with GIGYF1 PMID:32296183; IPI with KRT34 PMID:32296183; 25 more
- TMEM59L: enables, IPI with ITM2B PMID:28514442; IPI with ITM2B PMID:33961781
- FNBP1: enables, IPI with SNX2 PMID:11438682; IPI with SNX2 PMID:14596906; IPI with TNKS PMID:14596906; IPI with DNM1 PMID:15252009; 5 more
- ANKRD37: enables, IPI with ZNF76 PMID:32296183; IPI with HIF1AN PMID:32296183
- RNF5: enables, IPI with PXN PMID:12861019; IPI with ABHD16A PMID:14667819; IPI with UBE2D3 PMID:14667819; IPI with UBE2D2 PMID:14667819; 72 more
- KCNA10: enables, IPI with SGTA PMID:32296183; IPI with MAL PMID:32296183; IPI with TMBIM6 PMID:32296183; IPI with KCNA1 PMID:32296183; 1 more
- MEIS1: enables, IPI with ETS1 PMID:18692240; IPI with TLX1 PMID:19559479; IPI with CREB1 PMID:20159610; IPI with PBX1 PMID:20211142; 2 more
- RLBP1: enables, IPI with KLHL8 PMID:32296183
- TRAFD1: enables, IPI with HTT PMID:17500595; IPI with HTT PMID:23275563; IPI with NGLY1 PMID:25416956; IPI with CFTR PMID:26618866; 4 more
- CARNMT1: enables, IPI with SOAT1 PMID:28514442; IPI with U2AF1 PMID:28514442; IPI with U2AF1 PMID:32296183; IPI with SOAT1 PMID:33961781; 1 more
- PLA2G10: enables, IPI with NTAQ1 PMID:28514442; IPI with VPS37C PMID:32296183; IPI with CYSRT1 PMID:32296183; IPI with VGLL3 PMID:32296183; 45 more
